Transcription factor: BCL11B (BCL11 transcription factor B)
Species: Homo sapiens
Database: ChEA3 tissue library, skin
Content: genes co-expressed with the factor in samples of this tissue

Co-expressed genes (300):
HIPK1 MAF PDCD4 GATM PPP4R3A SH3BP2 ZNF273 PCMTD1 AADACL2 TET3 ID4 FBXW7 FAM135A CLDN8 OTUD7A NEBL CD1A KMT2E RNF149 P2RY1 HAL LRRC1 NAB1 GRHL2 CPEB2
CLEC2A MPP7 SIAH1 TPRG1 CLINT1 OTUD1 RAB14 AXIN2 CLCN3 CD1E CD9 ARAP2 RP11-569G9.7 GAN GCH1 RMND5A ARHGEF35 PLEKHF2 BTC ETV3 KLF5 GRIP1 NPY1R PLEKHA1 VPS36
MAP3K1 YTHDC1 AFTPH CH507-9B2.9 NMNAT3 AFF1 PHYHIPL AC025335.1 RAB6A BCL11A NAP1L2 GLTP CLPX P2RY14 H3-3A TFAP2C KIF21A SLC28A3 PANK1 PPP1R2 MKRN1 ZC2HC1A ENDOU MAFB RAB3D
ANKRD46 GIPC2 TRA2A MAP4K5 DLG2 XK RORA MBTD1 RP11-35D5.4 GLCCI1 ITM2B KLRF2 TMPRSS11GP CTNNBIP1 TANC1 LRATD1 N4BP2L1 CPEB3 NIPAL1 PPP1R14C HECA ZBTB18 TNFRSF19 CCDC152 EPPK1
TSPAN13 CA13 YPEL2 NPTN SLC15A1 RTN1 SLC22A3 PERP L3MBTL4 BPIFC C11orf71 SLC19A2 ZBTB43 EGLN1 LDLRAD3 POLR2M TMEM168 USP6 UBE4B STK24 PROM2 RAB1A KRT77 BRWD3 TNFRSF13C
GPBP1L1 TUFT1 CDC37L1 FGFR2 LSM14A PREPL PPM1B TIAM1 IL33 FOXQ1 PPM1L CDC42SE2 SPAG16 MYB SLC22A5 ZFAND6 KDM2B TRIT1 PCF11 NDFIP2 ATAD2B GJA1 TUSC1 PIK3C2B RETREG1
ANO1 PLA2G4D YTHDF2 ARL5A HOMER2 SLC49A4 PCDHB4 HYCC2 SHTN1 DOCK9 SRSF2 TMEM65 EGR3 YTHDC2 DLG5 MRFAP1L1 MEAF6 IQANK1 RALA NFIB MYLK4 ZNRF2 BMP7 KLF8 CLEC5A
CTD-2287O16.1 RERGL ANKRD62P1 AQP3 MAT2B OARD1 SRRM1 MPZL3 ZNF711 ABLIM1 NECTIN4 CNTNAP3B H3-3B DSG1 MYO6 RAB10 CDX4 RAB11A PTGDR NHLH2 ANGPTL5 ARGLU1 GALNT1 MAL2 ALG13
REST LY75 LRIT2 CSF2RB FEM1B RIOX2 ITPRID2 BCL6 FAM13C ZC3H11A SS18L1 KIF13A SERPINB13 SULT1E1 FAM153A SH3D19 MMD OR7E28P ELOVL7 WIF1 ACADL SPRY1 GLB1L3 SMARCA2 REEP1
CUL4A KLF11 CNTD1 GCA UVSSA PPP6C LRIG2 NDUFA5 NMU PRRC1 BTBD16 HOOK1 CLDND1 CCL15-CCL14 FAM153B FBXO3 EPS15 ITM2A LRRC8B PSMD5 CHPT1 HOOK3 ADTRP MREG UNC5CL
TAF1 ELMOD1 MTATP6P26 ZRANB2 SH3RF2 YTHDF1 DAPL1 NCCRP1 RALYL C5orf46 GABARAPL2 UBE2E2 TTC32 PCYT1A IL22RA2 MTHFD2L PARD6G WNT16 CSTA HLF ARHGAP12 GNAI1 AUTS2 CNOT6 LGALSL
ABI1 AC005351.1 AP1AR SLC9C1 GTF2IP1 FAM76B RPL23 CLDN16 RCOR3 CCL14 SMIM14 CMPK1 IKZF5 TULP4 CTD-2290C23.1 TMEM9B TIFA PPP3CB GATA3 KLRA1P MBNL2 LONRF1 MTND5P26 RAB40B TTC22
